Organism: Homo sapiens
Source: Enrichr library ARCHS4 TFs Coexp
Set type: genes whose expression correlates most with the named gene across public RNA-seq samples
Resource: http://amp.pharm.mssm.edu/archs4

Genes (299):
AC004381.6 AC004987.9 AC018638.1 AC130709.1 ACR ACSBG2 ACTL7A ACTL7B ACTRT2 ADAD1 ADAM6 AGAP13P AKAP1 AKAP3 AKAP4 AL121578.7 AL356053.1 ALMS1 ANKRD30BP3 ANKRD53 ANKRD7 AP2A1 AXDND1 BOD1L2 BPIFA3
C10orf120 C10orf62 C16orf78 C16orf82 C20orf141 C20orf173 C21orf140 C22orf46P C2orf78 C3orf22 CABS1 CABYR CALR3 CAPZA3 CATSPERZ CBY2 CCDC136 CCDC185 CCDC187 CCDC188 CCDC196 CCDC54 CCDC63 CCDC7 CCNY
CDK11A CEP152 CETN1 CH507-42P11.2 CIMAP1D CLK2P1 CLPB CMTM2 COX8C CPAP CRISP2 CST13P CTA-246H3.8 CTAGE1 CTD-2008P7.6 CXorf51B DCAF1 DDX4 DMRTB1 DMRTC2 DNAJB8 DNAJC4 DRICH1 DUSP21 EIF4BP8
ELOA2 ENAM ETNK2 FAM153A FAM186A FAM187B FAM217A FAM238B FBXO39 FKBP6 FNDC8 FSCB FUNDC2P2 GARIN1B GARIN2 GARIN3 GARIN4 GARIN5B GARIN6 GGN GIGYF2 GOLGA2P6 GOLGA6B GOLGA6C GOLGA6D
GOLGA6L10 GOLGA6L2 GOLGA6L22 GOLGA8F GOLGA8G GOLGA8O GOLGA8T GTF2IP12 GTF2IP20 GTF2IP5 GTSF1L H1-6 H1-7 H1-9P H2AC1 H2BC1 HDGFL1 HMGB4 HOMER2P1 HOMER2P2 HSFY1 HSFY1P1 HSFY2 HSPA1L IQCF4P
ISG20L2 IZUMO4 KIF2B KLHL10 KRT18P55 KRT8P46 LELP1 LOXHD1 LRRC37A11P LRRC37A12P LRRC37A6P LRRC37A9P LRRC74A LRTM3 LYPD4 MAEL MARCHF10 MEIOC MORC1 MROH2B MROH5 MS4A14 MTRNR2L2 NSUN4 NT5C1B
NUP210L NUPR2 ODF1 ODF2 OR11K1P OR2H1 PAPOLB PCSK4 PGK2 PIWIL1 PLCZ1 POTED PPP1R2C PPP3R2 PRM1 PRM2 PRNT PROCA1 PRR30 PRSS37 PRSS58 RAB11FIP5 RAD21L1 RBM46 RGS22
RIMBP3 RNASE11 RNASEH1P2 RNF133 RNF148 RNF151 RNF17 RNF38 ROPN1 ROPN1B RP11-104H15.12 RP11-114H24.2 RP11-1379J22.7 RP11-160C18.2 RP11-244K5.6 RP11-249L12.1 RP11-24M17.5 RP11-266L9.3 RP11-294C11.11 RP11-360D2.1 RP11-384K6.6 RP11-402G3.5 RP11-403F21.4 RP11-457D20.2 RP11-486O13.5
RP11-526D8.7 RP11-527L4.9 RP11-566K19.5 RP11-578F21.4 RP11-613H2.1 RP11-632K20.6 RP11-727F15.14 RP11-798K23.3 RP11-848G14.5 RP11-98J23.1 RP13-254B10.1 RP5-860F19.8 SAXO1 SEPTIN4 SH3GL3 SLFNL1 SMCP SMKR1 SOX30 SPACA4 SPAM1 SPANXN1 SPANXN2 SPANXN5 SPATA12
SPATA16 SPATA22 SPATA3 SPATA31A1 SPATA31A3 SPATA31C1 SPATA31C2 SPATA31D1 SPATA31D3 SPATA31D4 SPATA31D5P SPATA31E1 SPATA31F1 SPATA31F2P SPATA32 SPATA8 SPATC1 SPEM1 SPEM2 SPMIP4 SPPL2C SPZ1 SRRM5 STPG3 TBATA
TBC1D26 TBC1D28 TBC1D3B TBC1D3F TBC1D3G TBC1D3H TBC1D3P1 TBC1D3P2 TCP11 TDRD15 TEKT5 TEX38 TEX44 TEX55 TEX56P TMCO5A TMCO5B TMEM191A TMEM191C TMEM31 TNP1 TNP2 TPD52L3 TPPP2 TPTE
TRIM42 TRMT5 TSACC TSKS TSPAN16 TSSK1B TSSK2 TSSK6 TTLL6 TTLL8 TUBA3C TUBA3D TXNDC2 U51561.1 UBE2U UBL4B UBQLN3 UBQLNL VN1R32P WDR87 YBX2 ZDHHC19 ZIM2 ZNF541

Set: HSF5 human tf ARCHS4 coexpression
